microRNA set: Papd7
Species: Mus musculus
Database: miEAA, miRTarBase mature

microRNAs (2):
mmu-miR-324-3p, mmu-miR-26a-5p
